# second mitotic wave involved in compound eye morphogenesis

Organism: Drosophila melanogaster
Source: Gene Ontology annotations
Aspect: biological process
Evidence codes: IEA electronic annotation; IMP mutant phenotype

A discrete cell cycle in the third instar eye imaginal disc after progression of the morphogenetic furrow that contributes to compound eye morphogenesis. It is essential for generation of a sufficient pool of uncommitted cells to develop complete ommatidia.

Genes annotated directly (7):
- Ser (Serrate): involved in, IMP PMID:23970418; IEA
- Delta (delta): involved in, IMP PMID:15809035; IEA
- N (Notch): involved in, IMP PMID:23970418
- DCTN1-p150 (Dynactin 1, p150 subunit): involved in, IMP PMID:9108366
- cno (canoe): involved in, IMP PMID:23970418
- kay (kayak): acts upstream of positive effect, IMP PMID:16966382
- Egfr (Epidermal growth factor receptor): involved in, IMP PMID:11257224

Identifier: GO:0016330
Parent terms: is a mitotic cell cycle; part of compound eye morphogenesis
